# activation of cysteine-type endopeptidase activity involved in apoptotic process by cytochrome c (GO:0008635)

Organism: Mus musculus
Source: miEAA, GO Annotations indirect mature

microRNAs (14):
mmu-miR-23a-3p mmu-miR-425-5p mmu-miR-7b-5p mmu-miR-150-5p mmu-miR-467a-5p mmu-miR-27a-3p mmu-miR-3110-5p mmu-miR-133a-3p mmu-miR-24-3p mmu-miR-5127 mmu-miR-223-3p mmu-miR-29b-3p mmu-miR-125b-5p mmu-miR-5125
